Organism: Homo sapiens
Source: miEAA, GO Annotations indirect mature

microRNAs (123):
hsa-miR-103a-3p hsa-miR-105-5p hsa-miR-106a-3p hsa-miR-106a-5p hsa-miR-106b-3p hsa-miR-106b-5p hsa-miR-107 hsa-miR-10a-5p hsa-miR-10b-5p hsa-miR-1250-3p hsa-miR-128-3p hsa-miR-1287-5p hsa-miR-130a-3p hsa-miR-130a-5p hsa-miR-130b-3p hsa-miR-141-3p hsa-miR-142-5p hsa-miR-144-3p hsa-miR-152-3p hsa-miR-153-3p hsa-miR-155-3p hsa-miR-155-5p hsa-miR-17-3p hsa-miR-17-5p hsa-miR-181a-5p
hsa-miR-181b-5p hsa-miR-181c-5p hsa-miR-182-5p hsa-miR-18a-5p hsa-miR-190b-5p hsa-miR-193a-3p hsa-miR-193b-3p hsa-miR-19a-3p hsa-miR-19b-3p hsa-miR-200a-3p hsa-miR-200a-5p hsa-miR-200c-3p hsa-miR-200c-5p hsa-miR-205-5p hsa-miR-20a-3p hsa-miR-20a-5p hsa-miR-20b-5p hsa-miR-21-3p hsa-miR-21-5p hsa-miR-214-3p hsa-miR-216a-5p hsa-miR-216b-3p hsa-miR-217-5p hsa-miR-22-3p hsa-miR-221-3p
hsa-miR-222-3p hsa-miR-23a-3p hsa-miR-23b-3p hsa-miR-25-3p hsa-miR-26a-1-3p hsa-miR-26a-2-3p hsa-miR-26a-5p hsa-miR-26b-5p hsa-miR-29a-3p hsa-miR-29a-5p hsa-miR-29b-3p hsa-miR-29c-3p hsa-miR-301a-3p hsa-miR-301a-5p hsa-miR-301b-3p hsa-miR-302a-3p hsa-miR-3144-3p hsa-miR-32-5p hsa-miR-3201 hsa-miR-320a-3p hsa-miR-34a-3p hsa-miR-3652 hsa-miR-3658 hsa-miR-3671 hsa-miR-370-5p
hsa-miR-376a-5p hsa-miR-377-3p hsa-miR-382-5p hsa-miR-425-5p hsa-miR-4272 hsa-miR-429 hsa-miR-4328 hsa-miR-4430 hsa-miR-4505 hsa-miR-4653-3p hsa-miR-4791 hsa-miR-486-5p hsa-miR-492 hsa-miR-494-3p hsa-miR-494-5p hsa-miR-518c-3p hsa-miR-519a-3p hsa-miR-519c-3p hsa-miR-519d-3p hsa-miR-520d-5p hsa-miR-524-5p hsa-miR-543 hsa-miR-548ac hsa-miR-548as-3p hsa-miR-548av-3p
hsa-miR-548bb-3p hsa-miR-548d-3p hsa-miR-548h-3p hsa-miR-548z hsa-miR-5787 hsa-miR-603 hsa-miR-607 hsa-miR-6074 hsa-miR-638 hsa-miR-6512-5p hsa-miR-652-5p hsa-miR-6826-5p hsa-miR-6842-3p hsa-miR-718 hsa-miR-744-3p hsa-miR-7853-5p hsa-miR-7856-5p hsa-miR-8485 hsa-miR-889-5p hsa-miR-92a-1-5p hsa-miR-92a-3p hsa-miR-92b-3p hsa-miR-93-5p

microRNA set: negative regulation of keratinocyte migration (GO:0051548)
